Disease: pheochromocytoma/paraganglioma syndrome 2
Species: Homo sapiens
Database: Alliance of Genome Resources disease annotations
Description: A paraganglioma characterized by the development of neuroendocrine tumors, usually in adulthood that has material_basis_in heterozygous mutation in the SDHAF2 gene.
Identifier: DOID:0061217
Synonyms: familial glomus tumors 2; Paragangliomas 2; PGL2; PPGL2
Parent terms: is a Hereditary Paraganglioma-Pheochromocytoma Syndromes
Evidence codes: IAGP association of genotype and phenotype

Associated genes (1):
- SDHAF2 (succinate dehydrogenase complex assembly factor 2): implicated, IAGP
